Gene list: protein heterodimerization activity
Species: Homo sapiens
Database: Harmonizome dataset GO Molecular Function Annotations 2023
Description: Interacting selectively and non-covalently with a nonidentical protein to form a heterodimer. (Gene Ontology, GO_0046982)
Link: http://amigo.geneontology.org/amigo/term/GO:0046982
Set type: molecular function
Association: gene-molecular function associations from curated gene annotations
Measurement: association by literature curation

Genes (191):
ABCD2, ABCG1, ABCG4, ABCG5, ABCG8, ADCY8, ADD1, ADD2, ADRA1B, ADRA1D, ADRA2A, ADRA2C, ADRB1, AGTR1, AHR, AOC3, APOA2, ARNT, ARNT2, ATF3, ATF4, ATF6, ATP1A1, ATP1A2, ATP1B1,
ATP1B2, AURKA, BAK1, BARD1, BAX, BCL2, BCL2A1, BCL2L1, BCL2L10, BCL2L2, BDKRB2, BHLHA9, BHLHE40, BHLHE41, BMP6, BOK, BUD23, CD247, CEACAM6, CEACAM8, CFHR5, CHUK, CREB3L3, CYBA, CYBB,
DDIT3, DGKD, EPAS1, ERBB2, ERBB3, EXT1, EXT2, FBXO7, FMR1, FXR1, FXR2, FZD4, FZD9, GABBR2, GADD45A, GCA, GPHA2, GPHB5, GTF2A1, GTF2A2, HEXA, HIF1A, HIP1, HSF1, IKBKB,
IKBKG, IKZF3, IL12A, IL12B, IRAK1, IRAK2, IRAK3, ITGA3, ITGB1, KATNA1, KATNB1, KCNB1, KCNB2, KRT1, KRT10, KRT25, LSM5, LSM6, MCL1, MEF2A, MEF2C, METTL3, MICU1, MICU2, MIGA1,
MIGA2, MLX, MLXIPL, MTTP, NAE1, NEUROD1, NEUROD2, NOLC1, NPAS1, NPAS3, NPAS4, NR4A1, NR4A2, P4HB, PAFAH1B1, PAFAH1B2, PAFAH1B3, PDCD6, PDGFA, PDGFB, PEF1, PGLYRP3, PGLYRP4, PHB1, PHB2,
PIK3R2, PPP2CA, PPP2R1A, PRMT5, PSMF1, QTRT1, QTRT2, RALGAPA1, RALGAPA2, RALGAPB, RAN, RCC1, ROPN1B, RRAGA, RRAGC, RRAGD, SAE1, SDCBP, SDCBP2, SIM1, SLC3A1, SLC51A, SLC51B, SLC7A9, SMC1A,
SMC3, SNX1, SNX2, SOHLH1, SOHLH2, SRGAP2C, SRI, SUPT4H1, SUPT5H, TAF1, TAF7, TCF3, TCF4, TCOF1, TENM1, TENM2, TENM3, TENM4, TFAP2B, TLR4, TLR6, TOP2A, TP53, TPM1, TPM2,
TPM4, TRMT112, TUBB2B, UBA2, UBA3, USF1, USF2, VAPA, VAPB, XBP1, YWHAE, YWHAH, ZBTB1, ZHX1, ZHX2, ZHX3
